GO term: alpha-N-acetylgalactosaminidase activity
Species: Sus scrofa
Database: Gene Ontology annotations
Description: Catalysis of the hydrolysis of terminal non-reducing N-acetyl-D-galactosamine residues in N-acetyl-alpha-D-galactosaminides.
Identifier: GO:0008456
Parent terms: is a hexosaminidase activity
Aspect: molecular function
Evidence codes: IEA electronic annotation

Genes annotated directly (1):
- NAGA (alpha-N-acetylgalactosaminidase): enables, IEA
